GOBP_UBIQUITIN_DEPENDENT_PROTEIN_CATABOLIC_PROCESS_VIA_THE_N_END_RULE_PATHWAY
Mus musculus, MSigDB 2026.2.Mm, GO biological process

ubiquitin-dependent protein catabolic process via the N-end rule pathway

Exact source: GO:0071596

Members (6):
- Ubr2 (ubiquitin protein ligase E3 component n-recognin 2)
- Ubr5 (ubiquitin protein ligase E3 component n-recognin 5)
- Ubr3 (ubiquitin protein ligase E3 component n-recognin 3)
- Ate1 (arginyltransferase 1)
- Ubr1 (ubiquitin protein ligase E3 component n-recognin 1)
- Ubr4 (ubiquitin protein ligase E3 component n-recognin 4)
